Organism: Homo sapiens
Source: ChEA3 tissue library, colon
Content: genes co-expressed with the factor in samples of this tissue

Co-expressed genes (300):
ADGRL4 ECSCR ERG CDH5 RASIP1 DIPK2B ADGRF5 KDR ARHGEF15 PECAM1 CLEC14A MYCT1 SPHK1 HYAL2 PLXND1 RHOJ ENG CALCRL GNG11 PEAR1 ROBO4 TIE1 FGD5 TDRD10 LRRC32
LAMP3 EGFL7 LRRC70 S1PR1 AC255361.1 SOX18 TEK PDGFB TM4SF18 ZNF521 COL4A2 COL4A1 BMP6 EFEMP1 THSD1 AFAP1L1 ESAM EPAS1 TGFBR2 SEC14L1 RPL13AP5 A4GALT GPR4 ECE1 KLHL4
GPRC5B PDPN SHROOM4 TCF4 ITGA5 PODXL TAL1 LAMA4 SHE TIPE3 RPS6KA2 FLT4 LDB2 PIEZO2 ESM1 GJA1 FTH1P15 FBXL7 EXOC3L1 HSPG2 CASP12 CSGALNACT1 P4HA3 NID1 ADCY4
GIPC3 SOX17 BMX CYB5R3 SYNPO ICAM2 MMRN2 TNFSF18 SELENON ARMCX2 TBX1 TSPAN18 PALM2AKAP2 PCDH12 MRPL50P2 MCAM VIM HTR1B HECW2 PRCP SEMA3G SHC1 ABLIM3 PXDN AC004837.3
EDN1 ANGPT2 PDE2A FOXC2 DOCK6 MRGPRX4 ARAP3 ARHGAP31 PLSCR4 ELK3 TMEM235 SRPX SIRPA HHIP ANKRD1 THBS1 CD93 CYP2AC1P ART4 AC073621.2 CRIM1 IL6ST GRAPL MYLK2 EHD2
NRN1 SOX7 KCTD12 SLC30A3 ITPRIP LRRC8C CNTNAP1 RP11-1012A1.7 FAM124B HCRTR1 NRG3 RIPOR1 RP11-322E11.6 PRR29 CDH13 PXDC1 CD34 PPM1F FLI1 KANK3 TMEM109 CDK2AP2P2 HNRNPUP1 CNN3 RELN
SH3TC1 ABCA4 LAMB2 FKBP1A ITGB3 FZD4 NTN4 QRFPR PALMD TRPV4 EMCN CCN1 TEAD2 HMGN2P15 TMEM255B TUBB6 PPP1R16B TNFAIP1 GRAP MAPK11 GIMAP8 DNAJB4 CAVIN2 RGS3 GASK1B
MMRN1 FMNL3 GNAI2 LEPR PREX2 HEY1 DOCK4 EXOC6 GJA4 TXNDC5 SCARF1 AC112198.1 KCNIP1 ADGRF5P2 SWAP70 DIPK1B SASH1 CCDC188 ELAPOR2 ZDHHC14 MOV10L1 BEND3P2 DYSF CNRIP1 ALPK3
PAPLN TCF7L1 SERPINE1 CCM2L RAI14 WARS1 CARD6 CYTL1 RAMP3 DCHS1 GLRB MSN C3orf36 VWF RP11-693N9.2 PCDHGB7 STEAP1B NRP2 GRB10 OR1L8 SNCA PIP5K1C VWFP1 OTOF RASGRF2
MYH10 KIF17 IGFBP4 RAMP2 ARHGAP24 ANKRD33 CYP26C1 TRPC6 TMEM88 NUAK1 PARVB HOMER3 CCN2 FRMD4A ALDH1A1 CD59 CRIP2 LDOC1 TSPAN9 RP11-599J14.2 PLBD2 U82695.9 HOXD9 COL18A1 TM6SF1
RP11-748H22.1 MID2 DOCK9 ABI3BP PLA2G4C RAPGEF4 GALNT18 CD99 ST6GALNAC3 BGN NFATC1 RP11-101E5.7 COX6A1P2 INKA1 TFPI2 BACE2 ZC3H7B CAV1 LAMB1 MPDZ SEMA3F LRRC8A RP11-435F17.3 WWTR1 SLC39A13
TNS2 PCDHGA12 CDK17 APLN TIMP2 CNTNAP3P2 GS1-184P14.2 EDNRB PROX1 MMP14 OPN1LW RP11-51F16.8 NOS3 SRPX2 HHEX PGF NDRG4 RIMKLB RGCC VAT1 FAM43A ARHGAP23 F2R MFAP2 CLDN11

Transcription factor: BCL6B (BCL6B transcription repressor)
